# ammonium import across plasma membrane (GO:0140157)

Organism: Homo sapiens
Source: miEAA, GO Annotations indirect mature

microRNAs (143):
- hsa-miR-20b-5p
- hsa-miR-4675
- hsa-let-7b-5p
- hsa-miR-4265
- hsa-miR-6851-3p
- hsa-miR-888-5p
- hsa-miR-6734-3p
- hsa-miR-1203
- hsa-miR-5001-5p
- hsa-miR-4295
- hsa-miR-520a-5p
- hsa-miR-5089-5p
- hsa-miR-4500
- hsa-miR-4741
- hsa-miR-526b-3p
- hsa-miR-373-3p
- hsa-miR-130a-3p
- hsa-miR-148a-3p
- hsa-miR-519d-3p
- hsa-miR-372-3p
- hsa-miR-339-5p
- hsa-miR-6756-3p
- hsa-miR-4505
- hsa-miR-106b-5p
- hsa-miR-4744
- hsa-miR-335-5p
- hsa-miR-152-3p
- hsa-miR-4498
- hsa-miR-4795-5p
- hsa-miR-1291
- hsa-miR-4458
- hsa-miR-4697-3p
- hsa-miR-155-5p
- hsa-let-7d-5p
- hsa-miR-4656
- hsa-miR-515-3p
- hsa-miR-4312
- hsa-miR-130b-3p
- hsa-miR-3127-3p
- hsa-miR-4438
- hsa-miR-6773-5p
- hsa-miR-93-5p
- hsa-miR-4267
- hsa-miR-3620-5p
- hsa-miR-4492
- hsa-miR-520b-3p
- hsa-let-7f-5p
- hsa-miR-296-5p
- hsa-miR-5589-5p
- hsa-miR-619-5p
- hsa-miR-3133
- hsa-miR-1587
- hsa-miR-6512-3p
- hsa-miR-17-5p
- hsa-miR-4425
- hsa-miR-7151-3p
- hsa-miR-762
- hsa-miR-223-3p
- hsa-miR-202-3p
- hsa-miR-605-5p
- hsa-miR-19a-3p
- hsa-miR-488-3p
- hsa-miR-766-3p
- hsa-miR-6792-3p
- hsa-let-7a-5p
- hsa-miR-29b-1-5p
- hsa-miR-525-5p
- hsa-miR-518a-5p
- hsa-miR-302d-3p
- hsa-miR-520e-3p
- hsa-miR-3180-5p
- hsa-miR-6504-3p
- hsa-miR-4747-3p
- hsa-miR-520f-3p
- hsa-miR-520g-3p
- hsa-miR-4296
- hsa-let-7c-5p
- hsa-miR-4511
- hsa-miR-6842-3p
- hsa-miR-7976
- hsa-miR-576-5p
- hsa-miR-6849-3p
- hsa-miR-5787
- hsa-miR-3147
- hsa-miR-146b-3p
- hsa-miR-519c-3p
- hsa-miR-3652
- hsa-miR-5689
- hsa-miR-30a-5p
- hsa-miR-302b-3p
- hsa-miR-302a-3p
- hsa-miR-302e
- hsa-miR-6890-3p
- hsa-let-7g-5p
- hsa-miR-520h
- hsa-miR-4799-5p
- hsa-miR-126-5p
- hsa-miR-302c-3p
- hsa-miR-520c-3p
- hsa-miR-6720-5p
- hsa-miR-33b-3p
- hsa-let-7i-5p
- hsa-miR-6124
- hsa-miR-148b-3p
- hsa-miR-98-5p
- hsa-miR-652-3p
- hsa-miR-4322
- hsa-miR-4691-5p
- hsa-miR-20a-5p
- hsa-miR-651-3p
- hsa-miR-520d-3p
- hsa-miR-106a-5p
- hsa-miR-4430
- hsa-miR-5702
- hsa-miR-937-5p
- hsa-miR-520a-3p
- hsa-miR-519e-3p
- hsa-miR-4780
- hsa-miR-92a-3p
- hsa-miR-6830-5p
- hsa-miR-4276
- hsa-miR-527
- hsa-miR-4731-5p
- hsa-miR-6506-5p
- hsa-let-7e-5p
- hsa-miR-301a-3p
- hsa-miR-454-3p
- hsa-miR-186-3p
- hsa-miR-519a-3p
- hsa-miR-301b-3p
- hsa-miR-4795-3p
- hsa-miR-3666
- hsa-miR-19b-3p
- hsa-miR-512-3p
- hsa-miR-6829-5p
- hsa-miR-3194-5p
- hsa-miR-25-3p
- hsa-miR-4263
- hsa-miR-5586-5p
- hsa-miR-6775-3p
- hsa-miR-6724-5p
- hsa-miR-4509
- hsa-miR-519b-3p
